microRNA: hsa-miR-520g-3p
Species: Homo sapiens
Database: DIANA-TarBase v9

Targets supported by HITS-CLIP (20):
CBX3, DBN1, ENSG00000258653, FNIP1, HEXA, LCMT1, LYPLA2, MBTPS2, MTARC1, NFYA, NUFIP2, OSBPL10, PIK3R1, RAB5B, RAPGEF2, SYNRG, TTC21B, UCHL5, ZNF410, ZNF706

Targets supported by PAR-CLIP (85):
ACVR1, ADNP2, AMD1, ANTXR2, AP1S1, APC, ARHGAP17, ARID4B, ASXL2, ATP7A, ATXN7-1, BCOR, BNIP2, BRD4, CAMSAP1, CCNB1, CELF1, CHD4, CHD6, CLOCK, COPS2, CSNK1G3, CTDNEP1, CTNNAL1, CUX1,
CXCR3, DDX6, DIP2B, DNMT3B, DUSP16, DYNC1H1, E2F3, EDIL3, ELAVL1, EPHA1, FAM169A, FGD6, FLNA, FRS2, G3BP1, G3BP2, GPBP1, HSPA4, ITGB8, KCNG3, KLHL15, KPNA2, LDLR, LSM14A, MAN1A1,
MAPDA, MORC3, MSANTD4, MSH6, MTF1, NACC2, NAP1L1, NBEAL2, NFRKB, NOTCH2, NR1D2, NUCKS1, PHF6, PPP4R1, PRDM14, PRP4K, PRRC2B, RABEP1, RASL11B, RBFA, SFT2D2, SMAD2, SRCAP, SRPK1, SSRP1,
STC1, TENT4A, TNRC6A, TRIM71, UBE2B, UNC50, WDR26, WDR3, ZBTB7A, ZNF644
